# syndactyly type 3

Organism: Xenopus tropicalis
Source: Alliance of Genome Resources disease annotations
Evidence codes: IEA electronic annotation

A syndactyly characterized by complete and bilateral syndactyly between the 4th and 5th fingers that has material basis in heterozygous mutation in the GJA1 gene on chromosome 6q22.31.

Associated genes (1):
- gja1 (gap junction protein alpha 1): implicated via orthology, IEA based on GJA1 (Hsa)

Identifier: DOID:0111817
Synonyms: familial syndactyly type 3; Ring and little finger syndactyly; ringand little finger syndactyly; SDTY3; syndactyly of fingers 4 and 5; Syndactyly of fingers four and five
Parent terms: is a autosomal dominant disease; is a syndactyly
